Organism: Mus musculus
Source: singleCellBase
Tissue: Muller glia

Markers, PMID 33004674 (5):
- Opn1sw (opsin 1 (cone pigments), short-wave-sensitive (color blindness, tritan))
- Arr3 (arrestin 3, retinal)
- Cnga3 (cyclic nucleotide gated channel alpha 3)
- Thrb (thyroid hormone receptor beta)
- Opn1mw (opsin 1 (cone pigments), medium-wave-sensitive (color blindness, deutan))

Cell type: Cones, Muller glia
Papers: Gene regulatory networks controlling vertebrate retinal regeneration
